# interphotoreceptor matrix

Organism: Bos taurus
Source: Gene Ontology annotations
Aspect: cellular component
Evidence codes: IEA electronic annotation

A specialized extracellularc matrix that surrounds the photoreceptors of the retina and lies between them and the apical surface of the retinal pigment epithelium. The IPM has been implicated in several important activities required for photoreceptor function and maintenance.

Genes annotated directly: located in, IEA (4):
VCAN IMPG2 RBP3 IMPG1

Identifier: GO:0033165
Parent terms: is a specialized extracellular matrix
Child terms with annotated genes: cone matrix sheath (1)
